Gene set: FUROSEMIDE
Species: Homo sapiens
Database: Harmonizome dataset DGIdb Drug Targets 2026
Description: A chlorobenzoic acid that is 4-chlorobenzoic acid substituted by a (furan-2-ylmethyl)amino and a sulfamoyl group at position 2 and 5 respectively. It is a diuretic used in the treatment of congestive heart failure. (Chemical Entities of Biological Interest Ontology, CHEBI_47426)
Link: https://dgidb.org/results?searchType=drug&searchTerms=FUROSEMIDE
Set type: drug
Association: protein-drug associations by data aggregation and curation
Measurement: association by data aggregation

Genes (16):
ADD1, SLC12A1, SCNN1G, GRP, GNB3, SLC12A2, SLC12A3, APOA1, CYP11B2, TAC1, ABCC4, GPR35, ACE, TBXA2R, SLCO1B1, GABRA6
